# HRI (eukaryotic translation initiation factor 2 alpha kinase 1)

Organism: Homo sapiens
Source: KEA3, The Kinase Library library
Content: substrates predicted from peptide-array kinase motifs

Predicted substrates (801):
CDK11A EHMT2 CSNK1D TRPM8 IDH1 ECE1 LMNA CDC27 TMEM38A STAG2 DRD2 USP48 PRP4K POLR2E RAP1B TPM2 TASOR2 EML4 XRN1 YWHAG RRAGC AVPR1A FBXW2 DNTTIP2 MDH1
PHIP HTT TTK RPP38 HNRNPA2B1 PEG3 SRSF9 NARS1 SYBU GRB2 NEB NMNAT1 ECT2 SKAP2 PIK3R1 VRK2 SHCBP1 CALCOCO2 RPS27 NOL12 NFATC2 P2RY14 EDC4 CHEK2 RPL26L1
DNAJC1 WDR44 WAPL CWF19L2 TUBB MAP1LC3B CHD1L PTK2 RBBP8 CUX1 DOT1L MUC21 ARPP21 KRAS ANK2 ANXA3 CALD1 CCDC86 CERT1 PCNT EFCAB14 AP1M1 HSP90B1 SRRM2 CTTN
COXFA4 ATIC RPL4 MPZ NDE1 PHB2 STK38 OCLN ATP8B1 LMBR1 PDE4DIP C2CD5 MYH8 MSLN CCDC6 RPS21 UBE4B CDR2L BIVM-ERCC5 GMPS EIF2AK4 LBR ORC2 ARHGDIB PIGR
SNRK CCDC124 EIF2S1 CPSF7 KIF2C DDX25 NFE2L2 CASR ZRANB2 HUWE1 SNAP25 UTP3 PALS2 HNRNPA0 VCL FAM219A SMN2 COL3A1 RBM14 FTSJ1 REPS1 PPP4R3A NUP98 TMPO TEPSIN
SATB2 CAPN1 ABCE1 BUD13 SRSF8 ABLIM2 DNAJB12 YWHAB NCF1 PRAG1 CD1D CMKLR1 CDK16 HEPH PCBP1 ATP8B2 TNRC18 LMNB1 C3AR1 RYBP ARMCX3 TRIP6 KIF14 AHNAK MTCL1
ROCK2 PIK3R2 CEP170 PDIA4 CEBPB RAB3GAP1 VAPB ARHGAP11A CDK13 BDKRB2 ABR PAPSS2 TUBA1C CDK12 PEAR1 IRS4 PLEKHA3 RFC1 KCNN4 IDH2 CASKIN2 PPIL4 MELK DDX50 PRKD3
RPS6 NPM1 EIF5B ARCN1 ARHGDIA IFI16 TCP11L1 NPR3 SPEN SGO1 SHROOM2 NF1 PARD3B PDXDC1 TJP3 MAP1A TUBA1A CENPK DARS1 LATS1 DYRK2 SRSF5 KCNJ4 SNUPN STXBP5L
EPS8 ANXA5 SLC35E1 SORD DPF2 ATXN10 TGFBR1 KLF4 PHLDB2 GABARAPL2 TJP1 POM121C ANKRD17 GPBP1 EFTUD2 AKR1B15 AKR1B10 STK4 RUBCN ITGB5 PNP RUVBL2 ANKRD12 SMN1 COPS3
NECTIN4 SYNM ZDHHC5 KCMF1 KMT2A PPHLN1 NSD2 PRPF3 RPS27L CLDN15 UBTF FGG TLN1 DDB1 RANBP10 IRS2 SNAP23 MITF DAPK3 ARHGEF18 SACK1B ABCA1 RPS28 IGF1R TUBB2B
NOX5 PRR15 CNPY4 SLFN11 SAPCD2 ADGRG6 TGM2 SUPT5H INTS12 CDC42EP4 ARAF DPM1 ATF2 TBC1D13 SSRP1 AKAP5 ACTN1 CLK4 ATP2A2 PFKFB2 TNNI3 DHRS7 SMIM1 GCSAML ZNF622
YWHAQ CPAP ATAD2 SRSF7 NF2 SNAI1 MYCBP2 PARVB SMTN PKP2 ICE1 COL17A1 CLINT1 NFATC2IP FASN GPATCH11 MOB3A ACSL3 WAC HNRNPA1 DNMT1 HNRNPA1L2 RPAP2 AP1M2 PRRC2C
TUBA1B RBBP6 DGKG LDB1 YWHAZ TRAT1 ANKRD50 UBR4 PUM3 DSG2 TUBA3C NOC2L TBCB ZBTB3 PTGER4 WDR37 AQP1 RPL26 ILK ERCC6L2 SHOC2 ODF2 NFKB1 ARFIP1 DYNC1H1
ERN1 WDHD1 ERBB2 UTP15 PDCD11 SUDS3 LSG1 RACGAP1 TRA2B PARVA STK3 EIF4B PDLIM5 BCLAF1 TARDBP ABCA8 LASP1 RCN2 ZNF513 UIMC1 TRPM7 AFAP1L1 COPS8 HNRNPUL1 SLC39A10
TMF1 AMER1 SHC1 RGPD4 ARHGAP21 MFF KAT7 MC4R STX6 LAD1 SCCPDH RRP1B TUBB4B AMOTL2 CYP3A4 PPIA RIN1 ZC3H11A DCAF1 LIMA1 STAMBPL1 ATP5ME GPATCH2L HECTD1 SGIP1
HCN2 TNS3 LIMD1 PPP1R8 TCP1 TDRKH PLEKHG1 ERCC5 PLK1 AGMO CCAR2 TFG SPAG9 ACBD5 MTF2 CD7 CDCA2 DMAP1 UBE2E1 LRRK1 AHCTF1 NDRG1 CDC50A POGZ BEND3
MBD3 RGPD3 PTDSS1 SLC12A7 MYH7 ZAP70 CTPS1 MAP1B KBTBD11 POM121 ABRAXAS1 RGPD2 RAI1 TICRR RPS9 CNTROB SLC5A3 SLC4A1 SFN ATRIP SRC LTV1 GOLGA8R SFPQ RAI14
SON MINK1 ABCC9 DDX39A MARCKSL1 PSMD3 ZNF79 RIF1 TNPO1 HLTF PMVK CLK2 MYH3 ZBTB21 VRK1 FKBP15 CREM HASPIN VDAC1 HJURP TRIOBP GPRC5A PRM2 TMEM169 SAFB2
MAPT MAP7 TRA2A ARHGAP26 STEAP1 SAP18 HSPBP1 BCKDHA MEAK7 NUP35 BACE1 ZMYND8 NUP85 DKC1 DPH2 AKAP17A CDC42SE2 KDM1A LCOR CCDC8 RESF1 PXDN AIP MYL9 FRK
DACH1 ZNF22 POLR1G RAN SPECC1 RSRC1 RTTN RASIP1 QKI NUP205 EEA1 STX4 PIN1 CD44 LCP1 INF2 BRCA2 STK38L CTNNA2 TP63 SLC18A2 CENPF PRKD2 PAK6 KCNJ8
CELSR1 CCDC88A GOLGA8Q NRAS NAXD EGFR DLGAP1 NUDCD2 DVL3 KRI1 CCT3 SRGAP2 TTF1 CBL YIPF5 AP3S1 PCNX1 ERMAP TANC1 INSIG2 MYH1 RHBDF2 AHR MYCT1 BCR
MYO3A LRRFIP1 MYH2 PINX1 RASAL2 INCENP NEDD1 BMS1 SH2D4B KIF23 APOBEC1 TOPBP1 SACK1H SLC6A4 RAP1A IBTK ATP7A SAFB CYTH3 PRKD1 LUC7L2 AXIN2 ORAI1 TTN MAPK1
FRA10AC1 GSK3A TAF15 RPS11 ANXA6 RET NKTR MPP2 PBRM1 FAM133B TUBA3E GIT2 MYH6 FXYD1 CDCA5 HMGB1 BACE2 ARVCF FAM169A EPN1 AP2M1 EP400 MAD1L1 PLEKHA5 MRE11
GORAB PLD1 TGFB1I1 KNL1 PPP1R35 EZR SSH2 SNRNP27 RGPD1 THOC5 LMBRD2 BTBD7 CAV2 DSTYK VDR JMJD1C KCNH2 RANBP9 REV3L CDC25B TOR4A LATS2 ARHGAP5 DEF6 HIRIP3
ACIN1 KLF10 COBLL1 MYO18A MYH4 PIK3R4 HOXA9 PLEKHH1 KNTC1 CETN2 CLMN SLC45A4 SLC35A5 LIME1 ARFGEF2 FFAR4 BECN1 BDP1 RBMX PPP1R12A SUPT16H YTHDC1 FBXO5 PI4KA CCNH
MTDH PLG ARMC1 ADNP CLK1 PROSER2 LRCH2 ALYREF ARHGAP24 UBAP2L ESF1 ADSL GTF2I VDAC2 SEPHS1 HERC1 CCT6A RRAGD TUBA3D DOCK11 WDR1 FLNA PKP4 FTSJ3 ATP2A1
MID1 NAA30 GRIN1 MPIG6B MYO9A HSPB7 CNOT12 SEC16A GPKOW RASGRP3 SLC44A2 ATP6V1A KIF20A ING5 RBMXL1 EHBP1 CENPB EEPD1 TNS1 CDC16 HSPB1 AFF4 ZC3H13 MIS18A ATRX
RBM39 S1PR1 TJP2 BCL11B TP53BP1 LSR NEDD4 EIF2S2 SP100 ZNF407 BAIAP2L1 LPAR2 ANXA2 WNK1 MBNL2 DDX20 HADH CBX3 LRCH1 RANBP2 HSP90AB1 BRAT1 SNAPIN MDFIC MLLT3
FNBP1 SV2A PRM1 CTNNA1 MAP3K5 HNRNPK IWS1 RACK1 KCNQ1 ERC1 DLG5 YWHAH ZNF148 LEMD3 DOCK10 CTTNBP2NL HNRNPA3 FOXM1 PRKAB1 MAGI1 PIP5K1A CEP350 ATP2A3 STRN CDK11B
RPS14 NUDT9 SACK1F BPTF SNX29 PTGDR2 ATXN2L EVI2B THOC2 ARFGAP1 R3HDM1 HEATR6 CEP128 UBXN7 BAG2 HSP90AA1 MYO10 STAB2 SNX18 SRRT BRD3 RCOR1 KLF2 RTF2 TBC1D5
ARHGEF2 SLAIN2 MISP3 TSN DEPDC5 TTC7A PPM1L MTMR3 NIFK GSK3B INSIG1 CHGB ILF3 LTB4R IQSEC1 SCAF1 FGD3 KLC2 TCF3 TBC1D1 CORO1A CEP170B CLTC ITPR2 DSP
EIF3A MTCL2 YWHAE BRD2 PRICKLE1 RASA1 NCAPH2 TNIK NOP2 ARHGAP23 ELL ANXA1 DCBLD2 POF1B HDAC5 YES1 FZR1 MBNL1 DOCK9 CENPC RAVER1 ZRSR2 NHSL1 FOXO3 HRAS
NPAT
